Organism: Danio rerio
Source: Gene Ontology annotations
Aspect: molecular function
Evidence codes: IBA biological aspect of ancestor

Genes annotated directly (1):
- aqp10b (aquaporin 10b): enables, IBA

GO term: glycerol channel activity
Enables the energy-independent facilitated diffusion of glycerol through a transmembrane aqueous pore or channel.
Identifier: GO:0015254
Parent terms: is a glycerol transmembrane transporter activity; is a channel activity
